Organism: Homo sapiens
Source: DSigDB
Evidence: PubChem bioassay activity

Targets (1):
- CYP2D6 (cytochrome P450 family 2 subfamily D member 6 (gene/pseudogene)): Potency 3.9811 uM

Compound: s-ethylisothiourea
